Phenotype: increased retina ganglion cell number
Species: Mus musculus
Database: Mouse Genome Informatics, Mammalian Phenotype annotations of single-gene genotypes
Description: greater number of ganglion neurons located in the innermost nuclear layer of the retina of that receive visual information from photoreceptors via various intermediate cells such as bipolar cells, amacrine cells, and horizontal cells; axons from these cells form the optic nerve and connect mainly to the lateral geniculate nucleus (LGN) and to the suprachiasmatic nucleus in the brain
Identifier: MP:0002983
Synonyms: increased retinal ganglion cell number
Parent terms: is a increased sensory neuron number; is a abnormal retina ganglion cell morphology

Genes whose perturbation gives this phenotype (8):
- Rorb (RAR-related orphan receptor beta): Rorb<tm1.1Df>/Rorb<tm1.1Df> PMID:23652001
- Pdcd1 (programmed cell death 1): Pdcd1<tm1.1Shr>/Pdcd1<tm1.1Shr> PMID:19420345
- Panx1 (pannexin 1): Panx1<tm1.1Vshe>/Panx1<tm1.1Vshe> PMID:22384122
- Neurod1 (neurogenic differentiation 1): Neurod1<tm1.1(Atoh7)Whk>/Neurod1<tm1.1(Atoh7)Whk> PMID:23293286
- Dscam (DS cell adhesion molecule): Dscam<del17>/Dscam<del17> PMID:19945391
- Ptf1a (pancreas specific transcription factor, 1a): Ptf1a<tm1.1(cre)Cvw>/Ptf1a<tm1.1(cre)Cvw> PMID:17075007; Ptf1a<tm2.1Mgn>/Ptf1a<tm2.1Mgn> PMID:17075007
- Ncam1 (neural cell adhesion molecule 1): Ncam1<tm1Cgn>/Ncam1<tm1Cgn> PMID:27103522
- Gdf11 (growth differentiation factor 11): Gdf11<tm1Clf>/Gdf11<tm1Clf> PMID:15976303
